microRNA set: GCUGUCG
Species: Gallus gallus
Database: miEAA, miRBase Seed family mature

microRNAs (1):
- gga-miR-1629
